# DMPK (DM1 protein kinase)

Organism: Homo sapiens
Source: KEA3, Cheng.PPI library
Content: binding partners compiled by Cheng and colleagues

Interacting proteins (18):
GEMIN4 ATXN1 ANXA7 SMN1 ATN1 TK1 PPP1R12A SIRT3 UBQLN4 RAF1 PIN1 PLN GABARAP RAC1 RPS10 FXYD1 CELF1 HSPB2
